Organism: Rattus norvegicus
Source: Reactome, Enrichment Map gene sets
Note: members projected from human orthologs

Genes (9):
- Slc35a1 (solute carrier family 35 member A1)
- Slc35a2 (solute carrier family 35 member A2)
- Slc35a3 (solute carrier family 35 member A3)
- Slc35b2 (solute carrier family 35 member B2)
- Slc35b3 (solute carrier family 35 member B3)
- Slc35b4 (solute carrier family 35 member B4)
- Slc35c1 (solute carrier family 35 member C1)
- Slc35d1 (solute carrier family 35 member D1)
- Slc35d2 (solute carrier family 35 member D2)

Pathway: Transport of nucleotide sugars
Identifier: R-RNO-727802.1
